Organism: Rattus norvegicus
Source: miRDB v6.0
Method: targets predicted by MirTarget, scored from 50 to 100; a score above 80 is most likely real

Predicted targets, score 80 to 90 (18):
- Bles03 (basophilic leukemia expressed protein BLES03)
- Tnpo1 (transportin 1)
- Tbx6 (T-box transcription factor 6)
- Gpatch2l (G patch domain containing 2-like)
- Sirt3 (sirtuin 3)
- Fat3 (FAT atypical cadherin 3)
- Eif2b2 (eukaryotic translation initiation factor 2B subunit beta)
- Fzd7 (frizzled class receptor 7)
- Zmiz1 (zinc finger, MIZ-type containing 1)
- Gtse1 (G-2 and S-phase expressed 1)
- Gpx3 (glutathione peroxidase 3)
- Bank1 (B-cell scaffold protein with ankyrin repeats 1)
- Ppp1r3c (protein phosphatase 1, regulatory subunit 3C)
- Myo9a (myosin IXA)
- Hap1 (huntingtin-associated protein 1)
- Arid3b (AT-rich interaction domain 3B)
- Sh3gl1 (SH3 domain containing GRB2 like 1, endophilin A2)
- Tbc1d24 (TBC1 domain family, member 24)

Predicted targets, score 90 to 100 (4):
- Brd2 (bromodomain containing 2)
- Gnb1 (G protein subunit beta 1)
- Pef1 (penta-EF hand domain containing 1)
- Rad23b (RAD23 nucleotide excision repair protein B)

microRNA: rno-miR-874-5p
